Bromodomain and extra-terminal domain family
Homo sapiens, HGNC gene groups

References: PMID:26137204.

Identifier: HGNC group 1231

Members (4):
BRD3, BRD2, BRD4, BRDT
